TAO1
Homo sapiens, KEA3, The Kinase Library library

Content: substrates predicted from peptide-array kinase motifs

Predicted substrates (917):
AAK1, AANAT, AATF, ABCC4, ABCC5, ABI1, ABI2, ABL2, ABLIM1, ABR, ACAP1, ACD, ACIN1, ACTA1, ACTA2, ACTB, ACTC1, ACTG1, ACTG2, ACTN1, ACTN2, ACTN3, ACTN4, ADAM10, ADAR,
ADCY2, ADCY5, ADRA1D, ADRB2, AEBP2, AFAP1L1, AFDN, AGL, AGMO, AGPS, AGTR1, AHNAK, AHR, AIP, AK2, AK3, AKAP12, AKAP5, AKAP6, AKT1, AKTIP, ALYREF, AMER1, AMOT, AMOTL2,
ANK2, ANO6, ANXA2, ANXA6, AP2B1, APLP2, APTX, AQP9, ARAP3, ARF1, ARF3, ARF4, ARHGAP11A, ARHGAP17, ARHGAP18, ARHGAP21, ARHGAP25, ARHGAP32, ARHGAP35, ARHGAP39, ARHGAP45, ARHGEF26, ARHGEF40, ARMC1, ARPC4,
ARPC4-TTLL3, ARVCF, ASAP1, ASIC2, ASPSCR1, ATF2, ATF6, ATG2B, ATG4B, ATP2B1, ATP2B2, ATP2B4, ATP8B1, AURKA, AURKB, AURKC, BAIAP2, BAIAP2L1, BANK1, BAX, BCAR3, BCL11B, BCL9L, BCLAF1, BDP1,
BIN1, BIRC5, BIRC6, BIVM-ERCC5, BLVRA, BOD1L1, BORA, BRAF, CABLES1, CACNA1B, CACYBP, CAMK2A, CAMK2G, CAPN1, CAPZB, CARD9, CASKIN2, CASP3, CASR, CASS4, CAVIN2, CAVIN3, CBX3, CCDC8, CCDC85C,
CCDC88A, CCM2L, CCN1, CCNY, CCT3, CCT6A, CCT7, CD226, CD2AP, CD36, CD5, CD7, CD99L2, CDC25A, CDC42EP1, CDC7, CDCA2, CDCA3, CDCA7, CDK1, CDK11A, CDK11B, CDK12, CDK16, CDK17,
CDK5, CDKN2A, CDR2L, CEP170, CEP170B, CERT1, CFAP410, CFL1, CGN, CHAF1B, CHD1, CHD1L, CHEK2, CHP1, CIC, CKAP2, CLASP1, CLCN1, CLDN18, CLK2, CLK3, CLTC, CNN1, COBLL1, COL17A1,
CORO1A, CORO1B, CPSF7, CREBBP, CSNK2B, CTNNA1, CTNNAL1, CTNND1, CXADR, CYBA, CYBRD1, CYFIP1, CYP2E1, CYTH1, CYTH2, CYTH3, DAB2IP, DAPK3, DAPP1, DARS1, DCAF1, DCBLD1, DCBLD2, DCLRE1C, DDX1,
DDX17, DDX5, DEF6, DENND1A, DES, DGKG, DHCR24, DIAPH2, DIP2A, DIP2B, DIP2C, DKC1, DLG1, DLG5, DNAJC1, DNMBP, DNTTIP2, DOCK10, DOCK7, DOCK8, DRD2, DROSHA, DSG2, DSP, DST,
DUOX1, DUSP10, DUSP11, DVL3, DYNC1H1, E4F1, ECE1, EGFR, EHD2, EHD4, EIF2AK2, EIF4E, EIF4G1, ELF1, ELFN1, ELMO2, ELOA, ENAH, EPB41L4B, EPS15, EPS8, EPS8L1, EPS8L2, ERBB2, ERBB4,
ERBIN, ERCC5, ERF, ERN1, EVA1B, EVI2A, EZR, F11R, FAM111B, FAM117B, FBXW7, FCGR2A, FERMT3, FGD3, FGF1, FGG, FHDC1, FHOD1, FMNL2, FNBP1, FOXA2, FOXG1, FOXO1, FOXO3, FOXO4,
FRAS1, FRK, FRMD4A, FRMD4B, FRYL, FSCN1, FTSJ1, FXN, FXYD1, FZD6, GANAB, GARRE1, GCLM, GDI2, GIMAP1-GIMAP5, GIPC1, GIPC3, GIT1, GIT2, GMIP, GMNN, GMPR2, GMPS, GNS, GPKOW,
GPR37, GPRC5B, GRIA1, GRIN1, GRK5, GRK6, GSDME, GTF2IRD1, GTSE1, H1-2, H2BC10, H2BC12, H2BC12L, H2BC13, H2BC14, H2BC15, H2BC18, H2BC21, H2BC4, H2BC5, H2BC6, H2BC7, H2BC8, H2BC9, H3-3A,
H3-3B, H3-4, H3-7, H3C1, H3C10, H3C11, H3C12, H3C13, H3C14, H3C15, H3C2, H3C3, H3C4, H3C6, H3C7, H3C8, HABP4, HASPIN, HAUS8, HCK, HCN2, HDAC5, HDAC9, HEATR6, HECTD1,
HERC2, HEXIM1, HNRNPA0, HNRNPA1, HNRNPA1L2, HNRNPA2B1, HNRNPA3, HNRNPF, HNRNPH3, HNRNPL, HNRNPUL1, HOOK2, HRAS, HRH1, HSP90AB1, HSPB1, HSPB8, HUWE1, HYCC2, IFI16, IFRD1, IL2RA, IL9R, ILF3, ILK,
INCENP, INF2, INSR, IRF3, IRS1, IRS2, IRS4, ITCH, ITGB4, ITGB7, JPH1, JUN, JUP, KATNA1, KAZN, KCNA5, KCNAB2, KCND3, KCNH2, KCNJ1, KCNJ12, KCNJ8, KCNN4, KCNQ2, KCNQ3,
KCNQ4, KDM1A, KHDRBS1, KIAA1549L, KIAA1671, KIF13A, KIF14, KIF2C, KIF3A, KIN, KIRREL1, KLF10, KLF2, KLF4, KMT2A, KMT2B, KRIT1, KSR1, KTN1, L1CAM, LAD1, LARP1, LATS1, LATS2, LBR,
LIG3, LIMK1, LIMK2, LIMS1, LIN28B, LIX1L, LMBRD2, LMCD1, LMNA, LPAR1, LPP, LRCH1, LRCH2, LRRC8D, LRRFIP1, LSM6, MACF1, MAD1L1, MADD, MAP1LC3B, MAP2, MAP3K11, MAP3K21, MAP3K3, MAP3K5,
MAP3K7, MAP4, MAP4K1, MAP4K2, MAP4K3, MAP7D1, MAP7D3, MAPKAP1, MARCKS, MARCKSL1, MARVELD2, MAZ, MBNL1, MBNL2, MBOAT1, MCRIP1, MCTS1, MDM2, MDM4, MED29, MEPCE, METAP2, MICAL1, MINK1, MMP14,
MOB1A, MOB1B, MOB3A, MORC3, MPRIP, MRE11, MSH6, MSL3, MSL3B, MSN, MSX2, MTCL2, MTMR10, MTSS1, MTSS2, MUC1, MVB12A, MYBPC2, MYH1, MYH13, MYH14, MYH2, MYH7, MYH9, MYL9,
MYO10, MYO18A, MYO1E, MYO1F, MYO9B, MYOD1, NAT10, NAV1, NAV2, NAV3, NBR1, NCF4, NCKAP5L, NEB, NEO1, NF1, NF2, NFATC1, NFKB2, NHERF1, NHS, NHSL1, NHSL3, NIFK, NLGN4X,
NOL8, NOLC1, NONO, NOP16, NOP2, NOP56, NOS3, NOSIP, NOTCH2, NOX5, NOXO1, NPR1, NR2F6, NR3C1, NRAS, NRF1, NSD1, NSFL1C, NUFIP2, NUMA1, NUMB, NUMBL, NUP133, NUP35, NUP93,
OBI1, OSBPL10, OSBPL9, OXR1, P4HB, PA2G4, PABPN1, PACS2, PACSIN2, PAK1, PAK2, PAK3, PAK4, PAK6, PARD6A, PARD6B, PARD6G, PARVA, PARVB, PASK, PCBP2, PCDH7, PCGF2, PCIF1, PDCD11,
PDGFRA, PEBP1, PEG3, PELI1, PFKFB2, PFKP, PHF2, PHIP, PHLPP1, PI4KA, PIGB, PIMREG, PINK1, PIP4K2A, PIP5K1A, PITPNA, PITPNB, PITPNM1, PKMYT1, PKP1, PKP3, PLA2G4A, PLCH1, PLD1, PLD2,
PLEC, PLEKHA5, PLEKHA7, PLEKHG1, PLEKHG3, PLK1, PLK4, PLSCR1, PLXNB1, PNP, POF1B, POLR1G, POM121C, PPARGC1A, PPFIA1, PPFIBP1, PPFIBP2, PPHLN1, PPM1H, PPP1R11, PPP1R12A, PPP1R13L, PPP1R16B, PRAG1, PRDX1,
PRICKLE1, PRKACA, PRKACB, PRKACG, PRKCA, PRKCD, PRKCQ, PRKDC, PRKG1, PRLR, PRP4K, PRPF31, PRR15, PRR5L, PRRC2A, PRRC2B, PRRC2C, PTGDR2, PTP4A1, PTP4A2, PTPN14, PTPN18, PTPN3, PTPN6, PTTG1,
PUM1, PUM2, PYM1, RAB10, RAB11FIP1, RAB1A, RAB1B, RAB23, RAB35, RAB3A, RAB3B, RAB3C, RAB3D, RAB3GAP1, RAB40C, RAB44, RAB7A, RAB8A, RAB8B, RACGAP1, RACK1, RAD17, RAF1, RAI1, RAI14,
RALA, RALGAPA2, RALGAPB, RANGAP1, RAP1GAP, RAPH1, RASA1, RASAL3, RASGEF1A, RASGRP1, RASGRP3, RASSF1, RASSF8, RB1, RBBP6, RBM25, RC3H2, RDX, REEP3, RELA, REPS1, RET, REV3L, RFX7, RGL2,
RIC3, RICTOR, RING1, RIPOR1, RIPOR3, RNF123, RPL15, RPL4, RPL7, RPP38, RPS20, RPS27, RPS27L, RPS3A, RRAS, RRP1B, RUNX2, RUNX3, S1PR1, SAC3D1, SACK1B, SACK1F, SACK1H, SAFB, SAMD14,
SAMD9L, SAPCD2, SCAF11, SCAMP4, SCARF2, SCD, SCN1A, SCN5A, SCYL1, SEC62, SEMA6B, SENP1, SENP3, SEPTIN9, SH2D4B, SH3RF2, SHB, SHC1, SHKBP1, SHOC2, SKP2, SLC12A5, SLC1A3, SLC20A2, SLC25A11,
SLC30A1, SLC39A7, SLC44A2, SLC45A4, SLC49A4, SLC4A1, SLC6A3, SLC9A1, SLK, SMAP1, SMCR8, SMN1, SMN2, SNRK, SNRPA1, SOCS6, SORBS2, SORBS3, SPATS2, SPTBN2, SRC, SRCAP, SRGAP2, SRI, SRRM2,
SRSF2, SRSF4, SRSF7, SSH2, STIM1, STK10, STK11, STK26, STK3, STK38, STK38L, STK39, STK4, STON2, STRN3, STYX, SUCLG1, SUPT16H, SYBU, SYDE1, SYK, SYNE2, SYNM, SYNRG, SYT6,
SYTL2, TACC2, TACC3, TAMALIN, TANC1, TAOK1, TAOK2, TARS1, TBC1D1, TBC1D10C, TBC1D3, TBC1D4, TBC1D5, TBXA2R, TCEAL1, TCF3, TERF1, THRAP3, TICRR, TIRAP, TJP1, TJP3, TLK2, TLN1, TLN2,
TMEM245, TMEM74, TNFAIP3, TNFRSF1A, TNFRSF4, TNIK, TNNI3, TNRC6B, TNS1, TNS2, TOR4A, TP53, TP53BP2, TP63, TPD52L2, TPX2, TRA2B, TRAF2, TRIOBP, TRIP12, TRPC1, TRPM7, TRPM8, TRPV4, TRPV6,
TSN, TTBK1, TTC7A, TTF1, TTN, TUBA1A, TUBA1B, TUBA1C, TUBA3C, TUBA3D, TUBA3E, TUT7, UBASH3B, UBE2E1, UBE2O, UBXN1, UCKL1, UFD1, UFL1, UNK, UPK3BL1, USP15, USP22, USP24, USP32,
USP43, USP6, UTP15, VANGL1, VCL, VCP, VDAC1, VDAC2, VDAC3, VDR, VEPH1, VHL, VIL1, VPS37B, VRK1, VTN, WDR11, WDR20, WDR37, WIPF2, WNK1, WWC3, XRCC6, YBX3, YWHAB,
YWHAG, ZAP70, ZC3H18, ZDHHC18, ZDHHC8, ZIC1, ZIC2, ZIC5, ZNF148, ZNF24, ZNF318, ZNF407, ZNF57, ZNF592, ZNF638, ZNF687, ZNF830
